# pramipexole

Organism: Homo sapiens
Source: DrugCentral

Targets (13):
- ADRA2A (adrenoceptor alpha 2A): pKi 7.121; gpcr
- ADRA2B (adrenoceptor alpha 2B): pKi 6.2; gpcr
- ADRA2C (adrenoceptor alpha 2C): pKi 7.282; gpcr
- ADRB2 (adrenoceptor beta 2): pKi 4; gpcr
- DRD2 (dopamine receptor D2): agonist; mechanism of action; pEC50 6.6; gpcr
- DRD3 (dopamine receptor D3): agonist; pEC50 8.668; gpcr
- DRD4 (dopamine receptor D4): agonist; pKi 9.31; gpcr
- HRH2 (histamine receptor H2): pKi 5.571; gpcr
- HTR1A (5-hydroxytryptamine receptor 1A): pKi 6.16; gpcr
- HTR1B (5-hydroxytryptamine receptor 1B): pKi 5.455; gpcr
- HTR1D (5-hydroxytryptamine receptor 1D): pKi 5.78; gpcr
- HTR2A (5-hydroxytryptamine receptor 2A): pEC50 5.93; gpcr
- HTR7 (5-hydroxytryptamine receptor 7): pKi 5.925; gpcr
